familial periodic paralysis
Xenopus laevis, Alliance of Genome Resources disease annotations

A metal metabolism disorder that is characterized by episodes of muscle paralysis in which the affected muscles become flaccid and the deep tendon reflexes disappear. Between the episodes the affected muscles usually work normally, and that are caused by mutations in genes involved in the sodium and calcium channels in nerve cells.

Identifier: DOID:1029
Synonyms: familial periodic paralyses; normokalemic periodic paralyses; normokalemic periodic paralysis
Parent terms: is a muscular disease; is a metal metabolism disorder
Child terms with annotated genes: hyperkalemic periodic paralysis (2); hypokalemic periodic paralysis (6)
Evidence codes: IEA electronic annotation

Associated genes (2):
- kcnj2.L (potassium inwardly rectifying channel subfamily J member 2 L homeolog): implicated via orthology, IEA based on KCNJ2 (Hsa)
- kcnj2.S (potassium inwardly rectifying channel subfamily J member 2 S homeolog): implicated via orthology, IEA based on KCNJ2 (Hsa)

Further genes annotated to more specific terms (6):
scn4a.L, cacna1s.L, kcne3.L, cacna1s.S, kcne3.S, scn4a.S
